Organism: Mus musculus
Source: Enrichr library MGI Mammalian Phenotype 2017
Set type: genes associated with a phenotype

Genes (19):
Clpp, Relb, Ush1c, Izumo1r, Ell2, Oat, Mib2, Pitx3, Nsun2, Gimap6, Fkbp10, Cyba, Nfkb1, Sytl1, Cisd2, Slc38a10, Gna11, Prkab1, Mybpc3

Gene set: MP:0008805 decreased circulating amylase level
